Organism: Homo sapiens
Source: Rat Genome Database disease ontology annotations
Evidence codes: IAGP association of genotype and phenotype; ISS sequence or structural similarity

Genes annotated directly (1):
- ADAMTSL2 (ADAMTS like 2): IAGP from ClinVar; IAGP from OMIM; IAGP from ClinVar PMID:18677313; 4 more

Disease: geleophysic dysplasia 1
A geleophysic dysplasia that has material basis in homozygous or compound heterozygous mutation in the ADAMTSL2 gene on chromosome 9q34.2.
Identifier: DOID:0111725
Synonyms: ADAMTSL2-RELATED CONDITION; GPHYSD1; Musladin-Lueke syndrome
Parent terms: is a autosomal recessive disease; is a geleophysic dysplasia
